Organism: Mus musculus
Source: miEAA, GO Annotations indirect mature

microRNAs (17):
- mmu-miR-223-3p
- mmu-miR-1981-5p
- mmu-miR-19b-3p
- mmu-miR-142a-5p
- mmu-miR-33-3p
- mmu-let-7b-5p
- mmu-miR-1971
- mmu-miR-26a-5p
- mmu-miR-758-3p
- mmu-miR-33-5p
- mmu-miR-425-5p
- mmu-miR-17-5p
- mmu-miR-340-5p
- mmu-miR-24-3p
- mmu-miR-144-3p
- mmu-miR-301b-3p
- mmu-miR-9-5p

microRNA set: phospholipid efflux (GO:0033700)
